Set: Mosaic Variegated Aneuploidy
Species: Homo sapiens
Database: Harmonizome dataset DisGeNET Gene-Disease Associations
Link: https://www.disgenet.org/browser/0/1/0/C4733331
Set type: disease
Association: gene-disease associations curated from genetic association studies
Measurement: genetic association by data aggregation from genome-wide association and other genetic association studies

Genes (7):
- BLOC1S2 (biogenesis of lysosomal organelles complex 1 subunit 2)
- BUB1 (BUB1 mitotic checkpoint serine/threonine kinase)
- BUB1B (BUB1 mitotic checkpoint serine/threonine kinase B)
- BUB3 (BUB3 mitotic checkpoint protein)
- CEP57 (centrosomal protein 57)
- CNTN3 (contactin 3)
- GH1 (growth hormone 1)
